# S100A6

Organism: Homo sapiens
Source: Harmonizome dataset Pathway Commons Protein-Protein Interactions
Set type: interacting protein
Association: protein-protein associations from low-throughput or high-throughput protein-protein interaction data
Measurement: association by data aggregation

S100 calcium binding protein A6. The protein encoded by this gene is a member of the S100 family of proteins containing 2 EF-hand calcium-binding motifs. S100 proteins are localized in the cytoplasm and/or nucleus of a wide range of cells, and involved in the regulation of a number of cellular processes such as cell cycle progression and differentiation. S100 genes include at least 13 members which are located as a cluster on chromosome 1q21. This protein may function in stimulation of Ca2+-dependent insulin release, stimulation of prolactin secretion, and exocytosis. Chromosomal rearrangements and altered expression of this gene have been implicated in melanoma. [provided by RefSeq, Jul 2008] (NCBI Entrez Gene Database, 6277)

Genes (239):
SUGT1, RPS18, MYO1B, S100A11, DLD, RPS3, CAMK2D, FKBP4, RPS5, HSPA5, RAI14, GSTP1, RBBP7, CLNS1A, H4C6, PDLIM7, DBN1, LIMA1, TOM1L2, HSPB1, DHX36, UACA, TAOK2, TPM2, ANXA11,
PTBP1, RPL31, MPRIP, RPL27A, RPL26, SERPINH1, RPL23A, GSN, ARPC1A, RPS20, KRT17, RPL18, ITPR3, PPP6R3, MYO3B, SOS1, SPECC1, PRDX1, SHC1, GRWD1, S100B, RPS16, ATAD3A, MYO1C, PPIA,
PDCD6, WDR1, SSBP1, SPTAN1, NONO, GAPDH, AP2S1, RPL18A, PPP1R12A, RACGAP1, CORO1C, UBB, CDK2, RPL24, NUP214, BCLAF1, DHX9, ACTC1, GSTM3, MATR3, CCM2L, NUCLEOLIN, LRRFIP2, CBR1, RPL30,
THRAP3, KRT8, PPID, TUBB, H2BC9, RPS25, EEF1G, MDM2, HNRNPA1, STUB1, NPM1, SUMO2, LMO7, ACTG2, PKM, KRT7, SHMT2, UGDH, TMOD3, TPM1, ILF3, SYNPO, HSPD1, EIF4A1, ACTG1,
TUBB4B, PPP3CA, ARPC4, TUBB3, RPS28, ACTR2, DDX5, VAV3, PTPN11, GSTM1, CTTN, CAPZB, RPL23, ACTN1, TUBA1B, MYH14, HNRNPK, YWHAZ, UBC, FLNA, RPL4, CACYBP, IPO7, HNRNPU, HTRA1,
RUVBL1, TP53, RPS3A, FLII, ARPC2, SRP9, NEXN, ANXA2, HADHB, SAFB2, KPNA2, PRKDC, CD59, PHGDH, DYNLL1, RPS13, H2AC19, LUC7L2, SRSF10, MYH9, RPL7, SMU1, CFL1, AP2B1, PABPC1,
RPLP2, DST, SMARCA5, PLEC, SRP14, H3C2, KRT18, FSCN1, RPL35A, ACTN4, MYO18A, RCC2, HSPA8, PRMT5, ARPC5, AP2A1, RPL27, SLC25A4, HSPA1L, DNAJA2, EPPK1, RPL21, HSP90AA1, RPS23, ANXA6,
RPL10, MYL12A, SLC25A3, DDX39B, VAV2, RPS9, IMPDH2, EIF4A3, RPL12, GMFB, AP2M1, CD2BP2, CBLB, GRB2, SPECC1L, ACTR3, TUFM, IQGAP1, HNRNPH1, PPP1CB, RPS11, HNRNPF, HSP90AB1, LUZP1, CFL2,
RPL36, PAWR, HNRNPA2B1, MYO6, EEF2, SCIN, ABLIM3, HNRNPH2, DDX6, SVIL, EGFR, ARPC3, MYO1A, DAPK3, SPTBN1, XRCC6, PPP1R9B, FLNB, RPS15A, SNRPD2, PLS3, ATP5F1A, SEC23A, DLST, LMNA,
SEC24A, MYL6, EEF1A1, TUBA4A, RUVBL2, DUT, RPS26, PCMT1, CORO1B, RPL3, RPS14, MYH10, ABLIM1, RPS8

Link: http://www.ncbi.nlm.nih.gov/gene/6277
